# Pyridoxine Dependency with Seizures

Organism: Mus musculus
Source: SMPDB, Enrichment Map gene sets
Note: members projected from human orthologs

Genes (13):
Aadat, Aass, Acat1, Aldh7a1, Dhtkd1, Dld, Dlst, Echs1, Gcdh, Hadh, Pipox, Slc25a2, Slc7a2

Identifier: SMP0000571
